# Hand (hand)

Organism: Drosophila melanogaster
Source: TFLink, small- and large-scale evidence

Targets (9):
CG4586 CG8079 cu eIF2Bbeta MFS10 mRpL41 RpS3A Setd3 Ugalt
